hydrolase activity, acting on acid anhydrides, catalyzing transmembrane movement of substances (GO:0016820)
Danio rerio, FishEnrichr library GO Molecular Function 2018

Set type: genes annotated to a Gene Ontology molecular function

Genes (38):
abca2, abcc13, abcc3, abcc1, tap2t, abcc2, abcc6b, abcg2d, abcg5, abcb10, abcc8, abcg2c, tap1, abcc10, abca1a, abca12, abcc6a, abca1b, abcb9, abca4a, abcg8, abcc8b, tap2a, abca7, abcc12,
abcc9, abcc5, abcg2a, abcg2b, abca5, abcg1, abcb8, cftr, abca4b, abcg4a, abca3b, abcg4b, abcc4
